GO term: regulatory T cell differentiation
Species: Gallus gallus
Database: Gene Ontology annotations
Description: The process in which a relatively unspecialized T cell acquires specialized features of a regulatory T cell. Regulatory T cells control or suppress immune responses through a variety of mechanisms and subsets include the CD4+CD25+ cell type as well as certain CD8+ cell types.
Identifier: GO:0045066
Synonyms: regulatory T lymphocyte differentiation; regulatory T-cell differentiation; regulatory T-lymphocyte differentiation; suppressor T cell differentiation; suppressor T lymphocyte differentiation; suppressor T-cell differentiation
Parent terms: is a T cell differentiation
Child terms with annotated genes: CD4-positive, CD25-positive, alpha-beta regulatory T cell differentiation (1)
Aspect: biological process
Evidence codes: IEA electronic annotation

Genes annotated directly (3):
- CD28 (CD28 molecule): involved in, IEA
- USP44 (ubiquitin specific peptidase 44): involved in, IEA
- ZBTB46 (zinc finger and BTB domain containing 46): involved in, IEA

Further genes annotated to more specific terms (1):
TOX
